Gene list: stx4
Species: Danio rerio
Database: FishEnrichr library GO Biological Process 2018
Set type: genes annotated to a Gene Ontology biological process

Genes (81):
- aktip (akt interacting protein)
- ap3d1 (adaptor related protein complex 3 subunit delta 1)
- arl5a (ARF like GTPase 5A)
- arl5c (ARF like GTPase 5C)
- atp6v0a1a (ATPase H+ transporting V0 subunit a1a)
- copb2 (coat protein complex I subunit beta 2)
- evi5a (ecotropic viral integration site 5a)
- evi5b (ecotropic viral integration site 5b)
- fhip1b (FHF complex subunit HOOK interacting protein 1B)
- grtp1a (growth hormone regulated TBC protein 1a)
- grtp1b (growth hormone regulated TBC protein 1b)
- hid1a (HID1 domain containing a)
- hid1b (HID1 domain containing b)
- hook1 (hook microtubule tethering protein 1)
- LOC100332293 (WD repeat domain phosphoinositide-interacting protein 1)
- napga (N-ethylmaleimide-sensitive factor attachment protein, gamma a)
- napgb (N-ethylmaleimide-sensitive factor attachment protein, gamma b)
- npm3 (nucleophosmin/nucleoplasmin, 3)
- pheta2 (PH domain containing endocytic trafficking adaptor 2)
- pigu (phosphatidylinositol glycan anchor biosynthesis, class U)
- plekhj1 (pleckstrin homology domain containing J1)
- rab32a (RAB32a, member RAS oncogene family)
- rab32b (RAB32b, member RAS oncogene family)
- rab33ba (RAB33B, member RAS oncogene family a)
- rab3ab (RAB3A, member RAS oncogene family, b)
- rab3da (RAB3D, member RAS oncogene family, a)
- rab3db (RAB3D, member RAS oncogene family, b)
- rab42b (RAB42, member RAS oncogene family)
- rab7b (RAB7b, member RAS oncogene family)
- rab8a (RAB8A, member RAS oncogene family)
- rab8b (RAB8B, member RAS oncogene family)
- rab9a (RAB9A, member RAS oncogene family)
- rab9b (RAB9B, member RAS oncogene family)
- rabgap1l (RAB GTPase activating protein 1-like)
- rabl2 (RAB, member of RAS oncogene family-like 2)
- rabl3 (RAB, member of RAS oncogene family-like 3)
- ric3b (RIC3 acetylcholine receptor chaperone b)
- sar1b (secretion associated, Ras related GTPase 1B)
- sgsm2 (small G protein signaling modulator 2)
- sgsm3 (small G protein signaling modulator 3)
- si:ch211-193c2
- si:ch211-208k15
- si:ch211-266g18
- si:ch73-111k22
- si:dkey-151m15
- si:dkey-187j14
- si:dkeyp-19e1
- snap23
- stx1a (syntaxin 1A (brain))
- stx1b (syntaxin 1B)
- stx5a (syntaxin 5A)
- stx5al (syntaxin 5A, like)
- syt2a (synaptotagmin IIa)
- syt3 (synaptotagmin III)
- syt4 (synaptotagmin IV)
- syt6a (synaptotagmin VIa)
- syt6b (synaptotagmin VIb)
- syt7a (synaptotagmin VIIa)
- syt7b (synaptotagmin VIIb)
- syt8 (synaptotagmin VIII)
- sytl2a (synaptotagmin-like 2a)
- sytl2b (synaptotagmin-like 2b)
- tbc1d1 (TBC1 (tre-2/USP6, BUB2, cdc16) domain family, member 1)
- tbc1d2 (TBC1 domain family, member 2)
- tbc1d4 (TBC1 domain family, member 4)
- tbc1d5 (TBC1 domain family, member 5)
- tbc1d8 (TBC1 domain family member 8)
- tbc1d9 (TBC1 domain family, member 9 (with GRAM domain))
- tmed2 (transmembrane p24 trafficking protein 2)
- tmed3 (transmembrane p24 trafficking protein 3)
- tmed4 (transmembrane p24 trafficking protein 4)
- tmed5 (transmembrane p24 trafficking protein 5)
- tmed6 (transmembrane p24 trafficking protein 6)
- tmed7 (transmembrane p24 trafficking protein 7)
- uso1 (USO1 vesicle transport factor)
- vps11 (VPS11 core subunit of CORVET and HOPS complexes)
- vps18 (VPS18 core subunit of CORVET and HOPS complexes)
- zgc:100918 (zgc:100918)
- zgc:101731 (zgc:101731)
- zgc:110286 (zgc:110286)
- zgc:162239 (zgc:162239)
